Disease: toxoplasmosis
Species: Rattus norvegicus
Database: Alliance of Genome Resources disease annotations
Description: A coccidiosis that has material basis in protozoan Toxoplasma gondii. The parasite effects most genera of warm-blooded animals, including humans, but the primary host is the felid (cat) family. Animals are infected by eating infected meat, by ingestion of feces of a cat that has itself recently been infected, or transmission_by mother to fetus. The symptoms include bilateral, nontender cervical or axillary lymphadenopathy, fever, malaise, myalgia, hepatosplenomegaly, anemia and leukopenia.
Identifier: DOID:9965
Synonyms: disseminated toxoplasmosis; Toxoplasma gondii infection; Toxoplasma gondii infections; toxoplasmoses
Parent terms: is a coccidiosis
Child terms with annotated genes: congenital toxoplasmosis (1)
Evidence codes: IEA electronic annotation; IEP expression pattern

Associated genes (6):
- Ccl5 (C-C motif chemokine ligand 5): marker, IEP PMID:15710456
- Nod2 (nucleotide-binding oligomerization domain containing 2): implicated via orthology, IEA based on NOD2 (Hsa)
- Kir3dl1 (killer cell immunoglobulin like receptor, three Ig domains and long cytoplasmic tail 1): implicated via orthology, IEA based on KIR3DS1 (Hsa)
- Nfkbia (NFKB inhibitor alpha): implicated via orthology, IEA based on NFKBIA (Hsa)
- Bax (BCL2 associated X, apoptosis regulator): marker, IEP PMID:24812878
- Il17a (interleukin 17A): marker via orthology, IEA based on IL17A (Hsa)

Further genes annotated to more specific terms (1):
RT1-Ba
